Organism: Homo sapiens
Source: DISEASES (Jensen lab), experiments channel; confidence from 1 to 5

Genes annotated directly: confidence 2, TIGA (17):
ACIN1, ARID5B, C14orf119, CDH24, CEBPE, CIROP, DDC, FIGNL1, IKZF1, PIP4K2A, PSMB11, PSMB5, RNF212B, RTKN2, SLC7A8, SPAG6, SPMIP7

Genes annotated directly: confidence 1, TIGA (28):
TPRG1, OR8U1, OR5M9, OR8U3, ORMDL3, IKZF3, OR5M8, GSDMB, OR8K3, OR8J1, DNAH11, GATA3, CDKN2B, GSDMA, OR5M3, TRIM9, GRB10, SP4, TAF3, ABHD12B, MTAP, PSMD3, LRRC3C, OR8K1, PYGL,
ZPBP2, CDKN2A, TP63

Further genes annotated to more specific terms (11):
CDK17, CPSF2, DHCR7, ELK3, ERG, FAM53B, KCNJ15, LHPP, NADSYN1, SHANK2, SLC24A4

Term: acute lymphoblastic leukemia
A acute leukemia that is characterized by over production of lymphoblasts.
Identifier: DOID:9952
Synonyms: acute lymphoblastic leukaemia; acute lymphoblastic leukemia, adult; acute lymphoblastic leukemia, L1; acute lymphoblastic leukemia, L2; acute lymphoblastic leukemia, Philadelphia-positive; acute lymphocytic leukaemia
Parent terms: is a acute leukemia
Child terms with annotated genes: B-cell acute lymphoblastic leukemia (33)
